Organism: Homo sapiens
Source: ChEA3 tissue library, urinary
Content: genes co-expressed with the factor in samples of this tissue

Co-expressed genes (300):
FGD3, TJP3, PRSS22, MYH14, VGLL1, FOXQ1, TNFAIP2, MMEL1, IGKV2OR2-10, DTX4, RBBP8NL, THEM6, VILL, SLC29A3, ARHGAP23, NHSL3, WNT7B, TRIM31, PIK3C2B, TMC6, TMC4, SRC, GATA3, LAMA5, MISP,
CLDN4, ARHGAP27, SPINT1, SRMS, OVOL1, RP11-81M19.3, TFAP2C, OVOL2, TMEM184A, RIPK4, CORO2A, UNC93B1, CAPN1, RHBDL2, ANXA11, S100P, KRT19, RNF223, TNFRSF21, RP11-205A8.3, FOXA1, EPN3, TEKT5, TOM1L2, PTGER4,
UPK3B, RAI1, PLEKHS1, BNIP5, PROM2, SMIM22, CDC42BPG, TACSTD2, RP11-719K4.3, MSX2, B3GALT4, OR4K7P, SREBF1, BICDL2, ADGRF1, LPCAT4, SPINT2, RP11-757F18.3, VSIR, GPR78, PPP1R3D, CDC50B, ALPG, SIK1, C6orf132,
TRPV6, ALOX5, PRR15, SLC16A5, UPK1B, MUC20, OTUD1, ACTL10, SLC39A11, SACK1H, WNT10A, FBLN1, INAVA, RP13-766D20.1, IDH1, STS, LGALS9C, CNKSR1, PLXNA1, EPB41L1, NTF4, TRIM16, PLEKHA7, ESRP2, SLC49A4,
ALOX15, AGR3, POU2AF2, DIPK2A, UPK1A, SLC15A2, FAM174B, CDH1, CBLC, RAB25, FOXO6, PLXNB2, RP11-19N8.2, RP11-326L17.1, SHROOM1, GMIP, ERBB3, RAP2B, DGKQ, HID1, PCDH1, DUSP5, HS3ST1, GRHL2, CLIC3,
KRT87P, CCL17, SLC16A8, TAPBP, CRACDL, CARD11, ALDH3B1, TLE2, RARG, NAPRT, PRICKLE4, BCAS1, ARSH, MB, HSD17B1P1, CH507-42P11.2, EDARADD, EVPL, CAMK2G, LIMCH1, SERINC2, TTC22, B3GNT3, HS6ST3, RP11-34P13.16,
PLEKHF2, SLC44A2, BMP3, TNFRSF1A, SEPTIN8, PLEKHA6, GAS2L1P1, VIPR1, MAPK13, DEFB119, KRT17P1, PPP2R2B, RP11-529A4.7, RAB43, AP1G2, FAM110A, SNCG, OSBPL2, PABPC1, ABCA7, MROH1, SCPEP1, GBP3, CNN2P1, GAK,
PVRIG2P, JDP2, HCAR2, IDUA, ZNRF1, LGALS9, IFNL3P1, OSBPL7, RAB15, BBLN, TMBIM1, TRPM4, SSH3, TNK2, SH3BP1, MPRIP, GBP2, AC093162.5, VSIG10, WFS1, COMT, RNPEPL1, RP11-1166P10.1, PTK6, VN1R48P,
PDLIM1, STXBP2, CNNM4, ACKR3, PTGES, HES1, GALNT3, TRAF4, MLPH, ST3GAL4, LGALS3BP, UPK2, BHLHE41, VSIG2, MBOAT7, TJP2, LY6E, NECTIN1, FGFR3, TINCR, DDR1, KRT7, MYCL, GALNT2, DGAT1,
SLC37A1, SOX13, PTPRU, ATP9A, TMEM63A, SAMD12, MFSD1, ATP8B1, LGALS3, WNT6, RP11-706C16.13, SLC9A8, TOB1, JUP, PLCD3, KCNN4, CNGA1, FUT3, FOSL2, MICAL2, GJD3, TRAK1, FXYD3, AC004980.8, MOB3C,
TSPAN15, CYP2T1P, SH3GLB2, ID1, PLEKHG6, DOCK8, IL9R, SGPL1, ACSL5, SOX21, CACNG4, ESRP1, ITPRIPL2, RP11-298A10.2, CDC42EP4, EMP2, DTX2, RP11-807H22.6, LRP5, MTUS2, RP11-253M7.3, EPS8L1, PLEKHH3, PLCD1, PCNX3,
NIPAL1, ARRDC1, CTB-60B18.22, SPATS2L, ATOSA, AGR2, ZC3H12A, CHMP4C, CYP4F12, CPZ, ADCY6, CTSH, CSTB, C1orf116, EFCAB14, ALPP, RNPEP, GALNT12, C20orf202, CAPN5, RP11-462D18.2, NRG4, KLF5, ATP2C2, LRP10

Transcription factor: ELF3 (E74 like ETS transcription factor 3)
